Organism: Candida albicans SC5314
Source: Gene Ontology annotations
Aspect: molecular function
Evidence codes: IEA electronic annotation

Genes annotated directly (3):
- DAL1 (allantoinase): enables, IEA
- CDA2 (chitin deacetylase): enables, IEA
- GDA100: enables, IEA

Further genes annotated to more specific terms (46):
- AAH1 (adenine deaminase)
- ADE17 (bifunctional phosphoribosylaminoimidazolecarboxamide formyltransferase/IMP cyclohydrolase)
- AGT1
- BNA31
- CAALFM_C102740CA (uncharacterized protein)
- CAALFM_C108140WA (uncharacterized protein)
- CAALFM_C110320WA (N-acetylglucosaminylphosphatidylinositol deacetylase)
- CAALFM_C114270WA (arylformamidase)
- CAALFM_C114310WA (deoxycytidine monophosphate deaminase)
- CAALFM_C200630CA (allantoicase)
- CAALFM_C201510CA (tRNA(adenine34) deaminase)
- CAALFM_C201530CA (glutamine-dependent NAD(+) synthetase)
- CAALFM_C203360WA (AMP deaminase)
- CAALFM_C203700WA (amidase)
- CAALFM_C208460CA (uncharacterized protein)
- CAALFM_C209810CA (uncharacterized protein)
- CAALFM_C302060WA (uncharacterized protein)
- CAALFM_C404270WA (ureidoglycolate hydrolase)
- CAALFM_C406860CA (cytidine deaminase)
- CAALFM_C504720CA (GTP cyclohydrolase I)
- CAALFM_C700130WA (tRNA-specific adenosine deaminase)
- CAALFM_CR06030CA (uncharacterized protein)
- CAALFM_CR10170CA (asparaginase)
- CAR1 (arginase)
- DAC1 (Dac1p)
- DUR1,2 (bifunctional urea carboxylase/allophanate hydrolase)
- FCA1 (cytosine deaminase)
- GBU1
- HDA1 (histone deacetylase)
- HIS4 (trifunctional histidinol dehydrogenase/phosphoribosyl-AMP cyclohydrolase/phosphoribosyl-ATP diphosphatase)
- HOS2 (histone deacetylase)
- HST1 (histone deacetylase)
- HYU1 (5-oxoprolinase)
- MIS11 (trifunctional formate-tetrahydrofolate ligase/methenyltetrahydrofolate cyclohydrolase/methylenetetrahydrofolate dehydrogenase)
- MIS12 (Mis12p)
- MMD1 (isoleucine biosynthesis protein)
- NAG1 (Nag1p)
- NIT2 (putative hydrolase)
- NIT3 (putative hydrolase)
- PNC1 (nicotinamidase)
- PNG2 (Png2p)
- RIB1 (GTP cyclohydrolase II)
- RPD31 (histone deacetylase)
- SNO1 (putative pyridoxal 5'-phosphate synthase)
- URA4 (dihydroorotase)
- YDC1 (alkaline dihydroceramidase)

GO term: hydrolase activity, acting on carbon-nitrogen (but not peptide) bonds
Catalysis of the hydrolysis of any carbon-nitrogen bond, C-N, with the exception of peptide bonds.
Identifier: GO:0016810
Parent terms: is a hydrolase activity
Child terms with annotated genes: hydrolase activity, acting on carbon-nitrogen (but not peptide) bonds, in linear amides (23); hydrolase activity, acting on carbon-nitrogen (but not peptide) bonds, in cyclic amides (4); hydrolase activity, acting on carbon-nitrogen (but not peptide) bonds, in linear amidines (5); hydrolase activity, acting on carbon-nitrogen (but not peptide) bonds, in cyclic amidines (15); deaminase activity (11)
